Rafiq syndrome
Drosophila melanogaster, Alliance of Genome Resources disease annotations

An autosomal recessive intellectual developmental disorder that is characterized by variably impaired intellectual and motor development, a characteristic facial dysmorphism, truncal obesity, and hypotonia and that has material basis in homozygous mutation in the MAN1B1 gene on chromosome 9q34.

Identifier: DOID:0081097
Synonyms: CDG2U; MAN1B1-CDG; MAN1B1-RELATED CONDITION; MAN1B1-RELATED DISORDER; Mental Retardation, Autosomal Recessive 15; MRT15
Parent terms: is a autosomal recessive intellectual developmental disorder
Evidence codes: IEA electronic annotation

Associated genes (1):
- alpha-Man-Ib (alpha-Mannosidase class I b): implicated via orthology, IEA based on MAN1B1 (Hsa)
